Gene set: exodeoxyribonuclease activity, producing 5'-phosphomonoesters
Species: Homo sapiens
Database: Harmonizome dataset GO Molecular Function Annotations 2015
Description: Catalysis of the hydrolysis of ester linkages within deoxyribonucleic acids by removing nucleotide residues from the 3' or 5' end to yield 5' phosphomonoesters. (Gene Ontology, GO_0016895)
Link: http://amigo.geneontology.org/amigo/term/GO:0016895
Set type: molecular function

Genes (15):
TREX2, EXO5, EXO1, POLD1, APEX1, DCLRE1A, RAD1, APTX, FEN1, APEX2, MGME1, RAD9A, ISG20, MEIOB, TREX1
